vacuolar proton-transporting V-type ATPase complex (GO:0016471)
Drosophila melanogaster, FlyEnrichr library GO Cellular Component 2018

Set type: genes annotated to a Gene Ontology cellular component

Genes (23):
Vha100-1 Vha100-2 Vha100-3 Vha100-4 Vha100-5 Vha14-1 Vha16-1 Vha16-2 Vha16-3 Vha16-4 Vha16-5 Vha26 Vha36-1 Vha44 Vha55 Vha68-1 Vha68-2 VhaAC39-1 VhaAC39-2 VhaM9 VhaPPA1-1 VhaPPA1-2 VhaSFD
